Cep120
Mus musculus, miEAA, NPInter mature

microRNAs (4):
mmu-miR-1933-3p, mmu-miR-411-3p, mmu-miR-463-3p, mmu-miR-802-5p
